# Ibrutinib

Organism: Homo sapiens
Source: KEA3, KinomeScan library
Content: kinases bound by a drug in KINOMEscan assays

Kinases bound (57):
- PLK4 (polo like kinase 4)
- STK32A (serine/threonine kinase 32A)
- STK35 (serine/threonine kinase 35)
- PGFRB
- MATK (megakaryocyte-associated tyrosine kinase)
- EGFR (epidermal growth factor receptor)
- FGR (FGR proto-oncogene, Src family tyrosine kinase)
- KIT (KIT proto-oncogene, receptor tyrosine kinase)
- LCK (LCK proto-oncogene, Src family tyrosine kinase)
- FLT4 (fms related receptor tyrosine kinase 4)
- RIPK2 (receptor interacting serine/threonine kinase 2)
- BLK (BLK proto-oncogene, Src family tyrosine kinase)
- TEC (tec protein tyrosine kinase)
- CSK (C-terminal Src kinase)
- MP2K2
- ABL2 (ABL proto-oncogene 2, non-receptor tyrosine kinase)
- BMX (BMX non-receptor tyrosine kinase)
- PFCDPK1
- AURKA (aurora kinase A)
- SRMS (src-related kinase lacking C-terminal regulatory tyrosine and N-terminal myristylation sites)
- PTK6 (protein tyrosine kinase 6)
- FYN (FYN proto-oncogene, Src family tyrosine kinase)
- FGFR1 (fibroblast growth factor receptor 1)
- ITK (IL2 inducible T cell kinase)
- ABL1 (ABL proto-oncogene 1, non-receptor tyrosine kinase)
- BRAF (B-Raf proto-oncogene, serine/threonine kinase)
- MAP3K20 (mitogen-activated protein kinase kinase kinase 20)
- PAK3 (p21 (RAC1) activated kinase 3)
- MAP3K1 (mitogen-activated protein kinase kinase kinase 1)
- MP2K1
- FRK (fyn related Src family tyrosine kinase)
- LYN (LYN proto-oncogene, Src family tyrosine kinase)
- SRC (SRC proto-oncogene, non-receptor tyrosine kinase)
- YES1 (YES proto-oncogene 1, Src family tyrosine kinase)
- FLT3 (fms related receptor tyrosine kinase 3)
- CSNK1E (casein kinase 1 epsilon)
- TNK2 (tyrosine kinase non receptor 2)
- PIP5K1C (phosphatidylinositol-4-phosphate 5-kinase type 1 gamma)
- FGFR2 (fibroblast growth factor receptor 2)
- MP2K7
- TYRO3 (TYRO3 protein tyrosine kinase)
- PGFRA
- BTK (Bruton tyrosine kinase)
- STK10 (serine/threonine kinase 10)
- TXK (TXK tyrosine kinase)
- LIMK1 (LIM domain kinase 1)
- ERBB3 (erb-b2 receptor tyrosine kinase 3)
- MP2K5
- ERBB2 (erb-b2 receptor tyrosine kinase 2)
- HCK (HCK proto-oncogene, Src family tyrosine kinase)
- RET (ret proto-oncogene)
- DSTYK (dual serine/threonine and tyrosine protein kinase)
- FGFR3 (fibroblast growth factor receptor 3)
- EPHB6 (EPH receptor B6)
- ERBB4 (erb-b2 receptor tyrosine kinase 4)
- TRPM6 (transient receptor potential cation channel subfamily M member 6)
- JAK3 (Janus kinase 3)
